Relations of Homo sapiens NOP10 in curated interaction databases, through Pathway Commons

NOP10 interacts with ANLN (BioGRID) [PMID 31586073]; ARGLU1 (IntAct) [PMID 30698747]; ARRB1 (IntAct/BioGRID) [PMID 17620599]; ARRB2 (IntAct/BioGRID) [PMID 17620599]; AURKA (BioGRID) [PMID 32989298]; BCHE (IntAct/BioGRID) [PMID 28514442, 33961781]; BMI1 (BioGRID) [PMID 24457600]; BTF3 (BioGRID) [PMID 33644029]; CABP2 (IntAct/BioGRID) [PMID 32296183]; CARD9 (BioGRID) [PMID 33961781]; CDK17 (IntAct/BioGRID) [PMID 23602568]; COIL (BioGRID) [PMID 33961781]; CRNN (BioGRID) [PMID 33961781]; CTDSP1 (BioGRID) [PMID 33961781]; DCAF4 (BioGRID) [PMID 33961781]; DCPS (BioGRID) [PMID 29478914]; DKC1 (IntAct/DIP/BioGRID) [PMID 19095616, 19179534, 23474713, 26186194, 28514442, 33883742 and 2 more]; DLST (IntAct/BioGRID) [PMID 29128334]; DOT1L (BioGRID) [PMID 35850772]; ECT2 (BioGRID) [PMID 31586073]; EFTUD2 (BioGRID) [PMID 28515276]; ESR1 (IntAct/BioGRID) [PMID 31527615]; ESR2 (BioGRID) [PMID 29509190]; FGFBP1 (BioGRID) [PMID 33961781]; FOXA1 (BioGRID) [PMID 27926873].
NOP10 interacts with GAR1 (IntAct/BioGRID) [PMID 26186194, 26496610, 28514442, 33883742, 33961781, 35271311]; H1-3 (BioGRID) [PMID 33961781]; H2AB2 (BioGRID) [PMID 33961781]; H2AB3 (BioGRID) [PMID 33961781]; H4C1 (BioGRID) [PMID 30804502]; H4C11 (BioGRID) [PMID 30804502]; H4C12 (BioGRID) [PMID 30804502]; H4C13 (BioGRID) [PMID 30804502]; H4C14 (BioGRID) [PMID 30804502]; H4C15 (BioGRID) [PMID 30804502]; H4C16 (BioGRID) [PMID 30804502]; H4C2 (BioGRID) [PMID 30804502]; H4C3 (BioGRID) [PMID 30804502]; H4C4 (BioGRID) [PMID 30804502]; H4C5 (BioGRID) [PMID 30804502]; H4C6 (BioGRID) [PMID 30804502]; H4C8 (BioGRID) [PMID 30804502]; H4C9 (BioGRID) [PMID 30804502]; HERC2 (BioGRID) [PMID 29511261]; HMBOX1 (IntAct) [PMID 23685356]; HSD17B10 (IntAct/BioGRID) [PMID 29128334]; KPNA1 (BioGRID) [PMID 33961781]; KRR1 (BioGRID) [PMID 33961781]; LIN28A (BioGRID) [PMID 24778252]; LIN28B (BioGRID) [PMID 24778252].
NOP10 interacts with LMNB2 (BioGRID) [PMID 35271311]; MAFB (BioGRID) [PMID 31822558]; MAGEB2 (BioGRID) [PMID 33961781]; MEN1 (BioGRID) [PMID 35850772]; MEOX2 (BioGRID) [PMID 32296183]; MNDA (IntAct/BioGRID) [PMID 25665578]; MYBBP1A (BioGRID) [PMID 33961781]; MYC (BioGRID) [PMID 35013218]; MYCN (BioGRID) [PMID 35013218]; NAF1 (IntAct/BioGRID) [PMID 16601202, 19095616, 26496610, 33961781, 35271311]; NHP2 (IntAct/BioGRID) [PMID 25416956, 25910212, 26344197, 30021884, 31515488, 32296183 and 2 more]; NOP56 (IntAct/BioGRID) [PMID 26496610]; NPM3 (BioGRID) [PMID 33961781]; NR2C2 (BioGRID) [PMID 30463901]; OAS3 (IntAct/BioGRID) [PMID 30833792]; PPP1CC (BioGRID) [PMID 30344098]; PPP4C (IntAct/BioGRID) [PMID 26496610]; PRC1 (BioGRID) [PMID 31586073]; PRKRA (BioGRID) [PMID 33961781]; PURG (BioGRID) [PMID 33961781]; RAF1 (BioGRID) [PMID 36244648]; RBM34 (IntAct/BioGRID) [PMID 28514442]; RC3H1 (BioGRID) [PMID 30209976]; RC3H2 (BioGRID) [PMID 30209976]; RIGI (BioGRID) [PMID 32513696].
NOP10 interacts with RPL10 (IntAct/BioGRID) [PMID 26496610]; RPL13 (BioGRID) [PMID 33961781]; RPL3 (BioGRID) [PMID 33961781]; RPL36AL (BioGRID) [PMID 33961781]; RPS19 (BioGRID) [PMID 33961781]; RPSA (BioGRID) [PMID 33961781]; RSRC1 (BioGRID) [PMID 35271311]; SHQ1 (BioGRID) [PMID 33961781]; SNRNP70 (IntAct/BioGRID) [PMID 28514442, 29802200, 33961781]; SOD1 (IntAct/BioGRID) [PMID 29128334]; SRPK3 (IntAct/BioGRID) [PMID 23602568]; SRSF1 (BioGRID) [PMID 33961781]; SRSF6 (BioGRID) [PMID 35271311]; SUB1 (BioGRID) [PMID 35271311]; SYNCRIP (IntAct/BioGRID) [PMID 26496610]; TERT (IntAct/DIP) [PMID 23474713, 33883742]; TTC19 (BioGRID) [PMID 33961781]; UBR5 (BioGRID) [PMID 31365120]; USP36 (BioGRID) [PMID 33852194]; WDR48 (IntAct/BioGRID) [PMID 19615732]; WRAP53 (IntAct/BioGRID) [PMID 33883742, 33961781]; XPO1 (BioGRID) [PMID 35271311]; YBX1 (BioGRID) [PMID 33961781]; YBX2 (BioGRID) [PMID 33961781]; ZC3H3 (BioGRID) [PMID 26186194, 33961781].
NOP10 interacts with ZNF346 (BioGRID) [PMID 33961781]; ZRANB1 (BioGRID) [PMID 35944360].
NOP10 is in a complex with DKC1 (IntAct/CORUM) [PMID 14681455, 18082603, 19179534, 20351177, 26400640, 26581521 and 4 more]; GAR1 (IntAct/CORUM) [PMID 14681455, 18082603, 19179534, 20351177, 26400640, 26581521 and 4 more]; NHP2 (IntAct/CORUM) [PMID 14681455, 18082603, 19179534, 20351177, 26400640, 26581521 and 4 more]; SMG6 (CORUM) [PMID 19179534]; TERT (IntAct/CORUM) [PMID 14681455, 18082603, 19179534, 20351177, 26400640, 26581521 and 4 more]; WRAP53 (IntAct/CORUM) [PMID 14681455, 18082603, 19179534, 20351177, 26400640, 26581521 and 4 more].